Disease: Acute viral hepatitis
Species: Homo sapiens
Database: DisGeNET, all sources
UMLS: C0276622
Class: Disease or Syndrome

Score below 0.1, mostly text-mined (15):
- TNF (tumor necrosis factor)
- ALB (albumin)
- CASP8 (caspase 8)
- EXT1 (exostosin glycosyltransferase 1)
- F2 (coagulation factor II, thrombin)
- IL10 (interleukin 10)
- NOS3 (nitric oxide synthase 3)
- NTSR1 (neurotensin receptor 1)
- TLR2 (toll like receptor 2)
- TLR3 (toll like receptor 3)
- TTR (transthyretin)
- ISG15 (ISG15 ubiquitin like modifier)
- MIR106A (microRNA 106a)
- MIR122 (microRNA 122)
- MIR197 (microRNA 197)
